microRNA set: carbohydrate transport (GO:0008643)
Species: Mus musculus
Database: miEAA, GO Annotations indirect mature

microRNAs (1):
mmu-miR-181a-5p
